Gene list: PMC3592471 F8
Species: Homo sapiens
Database: Enrichr library PFOCR Pathways 2023
Study: PMC3592471
Set type: genes read from a pathway figure of a published paper
Resource: https://pfocr.wikipathways.org/

Genes (9):
CP, ELK4, MAPK11, MED9, PHOX2A, REM2, SOSTDC1, SP1, TSPAN13
